Organism: Homo sapiens
Source: Enrichr library Rummagene signatures
Set type: gene sets mined from supplementary tables of open-access papers
Resource: https://rummagene.com/

Labelled up (38):
BMPR1A, PDGFRB, MAP1B, AKT3, ATRN, TGFBR3, CDKN1B, PIK3R3, MT2A, CAP2, APBB2, NR1D2, NFKB1, ADGRL2, SYNE1, PDLIM5, PTPRM, ATP2C1, NR3C1, LAMC1, DDAH1, YTHDC1, ARHGEF9, MT1X, PIAS3,
PRDM2, SERPINE1, SIPA1L1, TJP1, SPOP, ATP2B1, TFPI, ADD3, CDC42BPA, MAPK14, FHL2, DLG1, SFMBT1

Set: PMC5364060-NIHMS808256-supplement-supp table1.xlsx-ST1b-G2M Pathways Up - Genes-UV Response Down
Study: PMC5364060
